Organism: Caenorhabditis elegans
Source: Gene Ontology annotations
Aspect: molecular function
Evidence codes: IEA electronic annotation

Genes annotated directly: enables, IEA (4):
- C44E12.1 (Peptidase M20 dimerization domain-containing protein)
- nft-1 (Nitrilase homolog)
- R04B3.2 (Glycosylasparaginase beta chain)
- R06C7.6 (Protein N-terminal glutamine amidohydrolase)

Further genes annotated to more specific terms (36):
- hda-10 (Histone deacetylase domain-containing protein)
- asah-1 (Acid ceramidase subunit beta)
- faah-3 (Amidase domain-containing protein)
- C10C5.5 (N-acyl-aliphatic-L-amino acid amidohydrolase)
- hda-3 (Histone deacetylase)
- W02F12.2 (Alkaline ceramidase)
- C27A7.5 (ANK_REP_REGION domain-containing protein;asparaginase)
- png-1 (Peptide-N(4)-(N-acetyl-beta-glucosaminyl)asparagine amidase)
- qns-1 (Glutamine-dependent NAD(+) synthetase;NAD/GMP synthase domain-containing protein)
- pigl-1 (N-acetylglucosaminylphosphatidylinositol deacetylase)
- pyr-1 (Glutamine-dependent carbamoyl-phosphate synthase)
- glna-1 (glutaminase)
- faah-5 (Amidase domain-containing protein)
- F43G6.17 (Histone deacetylase domain-containing protein)
- faah-6 (Amidase domain-containing protein)
- pnc-2 (nicotinamidase)
- C10C5.4 (N-acyl-aliphatic-L-amino acid amidohydrolase)
- hda-1 (Histone deacetylase 1)
- Y41D4A.6 (Amidase domain-containing protein;Glutamyl-tRNA(Gln) amidotransferase subunit A, mitochondrial)
- pnc-1 (nicotinamidase)
- Y55D5A.3 (N-acylethanolamine-hydrolyzing acid amidase subunit beta)
- glna-3 (Putative glutaminase 3)
- faah-1 (Fatty acid amide hydrolase 1)
- faah-4 (Monoglyceride lipase faah-4)
- hda-11 (Histone deacetylase 11)
- hda-6 (Histone deacetylase 6;UBP-type domain-containing protein;histone deacetylase)
- F59B2.3 (N-acetylglucosamine-6-phosphate deacetylase)
- hda-5 (Histone deacetylase domain-containing protein)
- C06A6.4 (N-acyl-aliphatic-L-amino acid amidohydrolase)
- glna-2 (Putative glutaminase 2;glutaminase)
- upb-1 (Beta-ureidopropionase)
- asah-2 (putative acid ceramidase)
- hda-4 (Histone deacetylase 4)
- hda-2 (Putative histone deacetylase 2)
- C10C5.3 (N-acyl-aliphatic-L-amino acid amidohydrolase)
- faah-2 (fatty acid amide hydrolase)

GO term: hydrolase activity, acting on carbon-nitrogen (but not peptide) bonds, in linear amides
Catalysis of the hydrolysis of any non-peptide carbon-nitrogen bond in a linear amide.
Identifier: GO:0016811
Parent terms: is a hydrolase activity, acting on carbon-nitrogen (but not peptide) bonds
Child terms with annotated genes: peptide-N4-(N-acetyl-beta-glucosaminyl)asparagine amidase activity (1); N-acetylglucosaminylphosphatidylinositol deacetylase activity (1); beta-ureidopropionase activity (1); N4-(beta-N-acetylglucosaminyl)-L-asparaginase activity (1); amidase activity (9); aminoacylase activity (5); glutaminase activity (6); N-acetylglucosamine-6-phosphate deacetylase activity (1); N-acylsphingosine amidohydrolase activity (3); fatty acid amide hydrolase activity (9); N-(long-chain-acyl)ethanolamine deacylase activity (2); protein-N-terminal glutamine amidohydrolase activity (1); deaminated glutathione amidase activity (1); histone deacetylase activity, hydrolytic mechanism (9); protein asparagine deamidase activity (1)
